# holoprosencephaly

Organism: Homo sapiens
Source: Alliance of Genome Resources disease annotations
Evidence codes: IAGP association of genotype and phenotype; IEA electronic annotation

A congenital nervous system abnormality characterized by failed or incomplete separation of the forebrain early in gestation; it is accompanied by a spectrum of characteristic craniofacial anomalies.

Associated genes (14):
- ZIC5 (Zic family zinc finger 5): implicated via orthology, IEA based on ref-2 (Cel)
- NOSIP (nitric oxide synthase interacting protein): implicated via orthology, IEA based on Nosip (Mmu)
- SIX3 (SIX homeobox 3): implicated, IAGP PMID:10369266; IAGP PMID:15523651
- ZIC2 (Zic family zinc finger 2): implicated via orthology, IEA based on ref-2 (Cel) | implicated, IAGP PMID:22847929; IAGP PMID:9771712
- ZIC3 (Zic family zinc finger 3): implicated via orthology, IEA based on ref-2 (Cel)
- ZIC1 (Zic family zinc finger 1): implicated via orthology, IEA based on ref-2 (Cel)
- CYP26A1 (cytochrome P450 family 26 subfamily A member 1): implicated via orthology, IEA based on cyp26a1 (Dre)
- ZIC4 (Zic family zinc finger 4): implicated via orthology, IEA based on ref-2 (Cel)
- PIGN (phosphatidylinositol glycan anchor biosynthesis class N): implicated via orthology, IEA based on Pign (Mmu)
- PTCH1 (patched 1): implicated, IAGP PMID:11941477
- TGIF1 (TGFB induced factor homeobox 1): implicated, IAGP PMID:10835638 | implicated via orthology, IEA based on tgif1 (Dre)
- PLCH1 (phospholipase C eta 1): implicated, IAGP
- SHH (sonic hedgehog signaling molecule): implicated, IAGP PMID:11919111; IAGP PMID:8896572; IAGP PMID:10441331
- PGAP1 (post-GPI attachment to proteins inositol deacylase 1): implicated via orthology, IEA based on Pgap1 (Mmu)

Further genes annotated to more specific terms (8):
- CDON (cell adhesion associated, oncogene regulated)
- FOXH1 (forkhead box H1)
- TP53BP2 (tumor protein p53 binding protein 2)
- GLI2 (GLI family zinc finger 2)
- CNOT1 (CCR4-NOT transcription complex subunit 1)
- STAG2 (STAG2 cohesin complex component)
- TRAPPC10 (trafficking protein particle complex subunit 10)
- PRRX1 (paired related homeobox 1)

Identifier: DOID:4621
Synonyms: alobar holoprosencephalies; alobar holoprosencephaly; arhinencephalies; Arhinencephaly; DeMyer sequence; Holoprosencephalies
Parent terms: is a chromosomal disease; is a syndrome; is a congenital nervous system abnormality; is a Agenesis of Corpus Callosum; is a Multiple Abnormalities; is a Craniofacial Abnormalities
Child terms with annotated genes: agnathia-otocephaly complex (3); chromosome 1q41-q42 deletion syndrome (1); Holoprosencephaly 13, X-linked (1); holoprosencephaly 12 (1); holoprosencephaly 2 (1); holoprosencephaly 9 (1); holoprosencephaly 3 (1); holoprosencephaly 7 (1); holoprosencephaly 11 (1); holoprosencephaly 5 (1); holoprosencephaly 4 (1)
